GO term: positive regulation of single strand break repair
Species: Sus scrofa
Database: Gene Ontology annotations
Description: Any process that activates or increases the frequency, rate or extent of single strand break repair.
Identifier: GO:1903518
Synonyms: up regulation of single strand break repair; up-regulation of single strand break repair; upregulation of single strand break repair
Parent terms: is a positive regulation of DNA repair; is a regulation of single strand break repair
Regulates: positively regulates single strand break repair
Aspect: biological process
Evidence codes: IEA electronic annotation

Genes annotated directly (1):
- WHR1 (winged helix repair factor 1): involved in, IEA
